Set: VL muscle(WBbt:0008257)
Species: Caenorhabditis elegans
Database: WormEnrichr library Anatomic Associations WormBase 2018
Set type: genes associated with an anatomical structure

Genes (13):
cwn-1, efn-2, egl-18, egl-20, elt-6, fkh-2, fozi-1, hlh-1, hlh-8, lin-12, pes-1, pha-1, sem-2
